Organism: Homo sapiens
Source: ChEA3, Enrichr query co-occurrence library
Content: the 300 genes that most often appear with the factor in gene lists submitted for enrichment analysis

Co-occurring genes (299):
NCOA3, EGR1, BHLHE40, JUN, BTG2, ATF3, KLF6, DUSP12, KLF4, IRS2, NR4A2, FOS, TNFAIP3, GADD45B, FOSL2, RORA, KLF9, HOOK2, BTG1, ARID5B, CDKN1A, GEM, RHOB, ZFP36L1, SOX4,
KLHL24, MYC, SGK1, SMAD7, TRIB1, NR4A1, CHD6, PXDN, HHAT, NFIL3, VEGFA, PPP1R15A, TXNIP, PDPK1, LRIG1, PIK3R1, IFRD1, MAFF, NFKBIA, THBS1, DDR2, TIPARP, NR4A3, ARRDC3, DDIT4,
JAG1, PHLDA1, DUSP5, COLEC11, ZFP36, ZFHX3, CREBRF, HOOK1, KLF10, SERPINB8, CHD7, JUNB, ABCA1, MCM2, GADD45A, PMAIP1, PLK2, CSRNP1, EFNB2, DUSP4, LONP1, DLEC1, GATD3, BCL6, CPEB4,
IRF2BP2, FOXO3, PNRC1, BCL2L11, ZBTB20, FZD9, HECA, FOSB, DUSP10, RGS2, SLC38A2, LCOR, NR1D2, SIK1, IGF1R, ID2, PGAP3, TRPS1, IL6ST, ZC3H12C, DUSP6, KDM6B, ETS2, SKIL, CCNG2,
FEM1C, AHNAK, JMY, TGFBR3, NRIP1, PTP4A3, PTGS2, CCN1, PLPP3, AKT3, HIVEP2, NFKBIZ, ARL5B, NEDD9, IER5, ZEB1, NAMPT, AURKB, MXD1, NFIA, NDRG1, REL, LPP, BACH2, YPEL2,
PDE4D, EGR2, MYLIP, CTDSP2, SPRY2, ERRFI1, NFAT5, MARCKS, PDE4B, JMJD1C, CRIM1, SATB1, TCF7L2, DNAJB4, ZEB2, CHD2, ZFP36L2, PIGU, SOCS3, SLC7A11, CITED2, VCAN, SLC2A3, CD55, NFIB,
AUTS2, CDK6, FOXO1, TSC22D1, CELSR1, MXI1, KLF12, JARID2, CCND2, HBEGF, LIFR, FOXP1, CD83, ALCAM, CXCR4, BRIP1, KLF7, TINAGL1, PSD3, SMIM29, NIBAN1, TSC22D3, SIRT1, INSIG1, PTP4A1,
KLF2, CBLB, NEDD4L, PFKFB3, CCN2, TSC22D2, PMEPA1, TNIK, ENC1, SRCAP, ADAMTS1, BCL2, RND3, VSIG2, POLR1G, SOCS2, ID3, SLC38A1, AKAP12, ZNF292, GADD45G, CD44, EFNA2, CPEB2, RETREG1,
CDC42EP3, MED13L, PAG1, EPS8, ZSWIM6, ATP1B1, FLNB, PRNP, DST, RASGEF1B, SYNE2, VIM, DPYSL2, TNS3, MEF2C, FGFR1, KDM7A, KLF5, ID4, TGIF1, ARL4C, EGR3, TFRC, CLIC4, ATXN1,
B3GNT2, HNRNPU, MAFB, FNDC3B, PIM3, TRAF3, PHIP, IVNS1ABP, TENT5A, CXCL10, EPHA4, PRKCSH, NUFIP2, PTCH1, MAP1B, NAV2, TIMP3, MYO1B, LAMC1, RREB1, ST3GAL1, NR3C1, GRB10, FBXO32, AFF4,
MTSS1, JUND, IRF1, FN1, SPRY1, EGLN3, ELL2, TBL1XR1, WSB1, MBNL2, TNS1, RUNX1T1, KLF3, AHR, IER3, KMT2C, SESTD1, ZBTB16, MAP3K1, PELI2, IQGAP2, MCL1, UTRN, PELI1, AMOTL2,
SESN3, ITM2C, HEY1, LONRF1, ETS1, PITRM1, PLPPR3, FERMT2, CNTN1, AFF1, MBNL1, PLXND1, RYBP, PDCD4, BMPR2, OTUD1, ITGA6, EBF1, TET2, CCND1, SORL1, OSER1, GDF15, NELL2

Transcription factor: ZBTB10 (zinc finger and BTB domain containing 10)
